Organism: Candida parapsilosis CDC317
Source: Gene Ontology annotations
Aspect: molecular function
Evidence codes: IEA electronic annotation

Genes annotated directly: enables, IEA (14):
AMO1 AMO2 CCS1 COX17 cox2 CPAR2_500330 CPAR2_500390 CPAR2_603590 CUP2 FET3 FET33 MAC1 SOD4 SOD6

GO term: copper ion binding
Binding to a copper (Cu) ion.
Identifier: GO:0005507
Synonyms: copper binding
Parent terms: is a transition metal ion binding
